Gene set: Abnormal T Cell Activation MP:0001828
Species: Mus musculus
Database: Enrichr library MGI Mammalian Phenotype Level 4 2024
Set type: genes associated with a phenotype
Resource: http://www.informatics.jax.org/

Genes (78):
Adcyap1, Ahnak, Aire, Bcl10, Bhlhe40, Btla, Cbl, Cd1d1, Cd3g, Cd48, Clpp, Copa, Coro1a, Dbnl, Dgkz, Dusp14, Dusp22, Ebi3, Ets1, Foxn1, Foxo3, Fyn, HLA-A, Ifih1, Ifng,
IGHA1, Ikbkb, Il12rb2, Il15ra, Il2, Il21r, Il2ra, Il2rb, Il6st, Itgal, Itgam, Itgb2, Jak3, Jph4, Laptm5, Lat, Lcp2, Lig4, Map3k14, Map3k2, Mapk8, Mapk9, MIR146A, Mmp19, Nedd4,
Nfkbia, Npy1r, Nup210, Orai1, Pdcd1, Pfdn1, Pik3cg, Pip4k2c, Prf1, Prkcq, Psmb10, Ptger4, Ptpn22, Ptprc, Slc33a1, SLFN12, Smad3, Socs4, Stat1, Sucnr1, Tbc1d10c, Tnfrsf18, Trex1, Trim21, Vav1,
Vsir, Zap70, Zdhhc2
